Organism: Homo sapiens
Source: Harmonizome dataset GO Biological Process Annotations
Set type: biological process
Association: gene-biological process associations from curated gene annotations
Measurement: association by literature curation

Genes (18):
NDOR1, CIAO2B, IBA57, CIAO3, NUBP1, HSCB, MMS19, SDHAF1, FXN, NUBP2, CIAO1, ISCA2, NFU1, ISCA1, NFS1, ISCU, CIAO2A, CIAPIN1

Set: metallo-sulfur cluster assembly
The incorporation of a metal and exogenous sulfur into a metallo-sulfur cluster. (Gene Ontology, GO_0031163)
Link: http://amigo.geneontology.org/amigo/term/GO:0031163
